Organism: Canis lupus familiaris
Source: Gene Ontology annotations
Aspect: molecular function
Evidence codes: IEA electronic annotation

Genes annotated directly (1):
- AASS (aminoadipate-semialdehyde synthase): enables, IEA

GO term: saccharopine dehydrogenase (NADP+, L-lysine-forming) activity
Catalysis of the reaction: L-saccharopine + H2O + NADP+ = 2-oxoglutarate + L-lysine + H+ + NADPH.
Identifier: GO:0047130
Parent terms: is a saccharopine dehydrogenase activity
